Unclassified conventional protein kinase domain kinases (PK-U)
Drosophila melanogaster, FlyBase gene groups

Identifier: FBgg0000248
Parent terms: subgroup of Protein kinases (PK)

Members (36):
png SAK Cdc7 Gcn2 CG5790 Aduk meng aux Pink1 CG4945 aurA Myt1 Vps15 Mps1 Atg1 IKKepsilon Mos aurB IKKbeta Bub1 CG17698 PEK fu Ire1 Wnk
CG8173 BubR1 Tlk niki Haspin polo Tcs5 Nek2 Nak Slob CG1227
